GO term: histone H3K4 acetyltransferase activity
Species: Schizosaccharomyces pombe
Database: Gene Ontology annotations
Description: Catalysis of the reaction: acetyl-CoA + histone H3 L-lysine (position 4) = CoA + histone H3 N6-acetyl-L-lysine (position 4).
Identifier: GO:0044016
Synonyms: histone acetylase activity (H3-K4 specific); histone acetyltransferase activity (H3-K4 specific); histone H3-K4 acetyltransferase activity; histone lysine N-acetyltransferase activity (H3-K4 specific)
Parent terms: is a histone H3 acetyltransferase activity
Aspect: molecular function
Evidence codes: IDA direct assay

Genes annotated directly (1):
- mst1 (histone acetyltransferase, KAT5 family Mst1): enables, IDA PMID:20299449
